# negative regulation of insulin secretion

Organism: Macaca mulatta
Source: Gene Ontology annotations
Aspect: biological process
Evidence codes: IBA biological aspect of ancestor; IEA electronic annotation

Any process that stops, prevents, or reduces the frequency, rate or extent of the regulated release of insulin.

Genes annotated directly (1):
- CHGA (chromogranin A): involved in, IBA

Genes annotated directly: involved in, IEA (10):
- ADRA2A (adrenoceptor alpha 2A)
- CCN3 (cellular communication network factor 3)
- FAM3D (FAM3 metabolism regulating signaling molecule D)
- GNAO1 (G protein subunit alpha o1)
- GNAZ (G protein subunit alpha z)
- IRS1 (insulin receptor substrate 1)
- KCNB1 (potassium voltage-gated channel subfamily B member 1)
- REST (RE1 silencing transcription factor)
- SIRT4 (sirtuin 4)
- SRRM3 (serine/arginine repetitive matrix 3)

Further genes annotated to more specific terms (1):
KLF7

Identifier: GO:0046676
Synonyms: down regulation of insulin secretion; down-regulation of insulin secretion; downregulation of insulin secretion
Parent terms: is a negative regulation of protein secretion; is a regulation of insulin secretion; is a negative regulation of peptide hormone secretion
Regulates: negatively regulates insulin secretion
Child terms with annotated genes: negative regulation of insulin secretion involved in cellular response to glucose stimulus (2)
